Compound: PD224401
Species: Homo sapiens
Database: Probes & Drugs

Targets (6):
- MAPK1 (mitogen-activated protein kinase 1): covalent
- MAP2K4 (mitogen-activated protein kinase kinase 4): covalent
- MELK (maternal embryonic leucine zipper kinase): covalent
- RPS6KA3 (ribosomal protein S6 kinase A3): covalent
- JAK3 (Janus kinase 3): covalent
- BTK (Bruton tyrosine kinase): covalent
